Disease: familial erythrocytosis 2
Species: Danio rerio
Database: Alliance of Genome Resources disease annotations
Description: A primary polycythemia that has material basis in homozygous or compound heterozygous mutation in the VHL gene (608537) on chromosome 3p25.
Identifier: DOID:0060474
Synonyms: autosomal recessive benign erythrocytosis; Chuvash erythromatosis; Chuvash polycythemia; Chuvash type polycythemia; ECYT2; familial erythrocytosis 2, autosomal recessive
Parent terms: is a autosomal recessive disease; is a primary polycythemia
Evidence codes: IEA electronic annotation; TAS traceable author statement

Associated genes (2):
- vhl (von Hippel-Lindau tumor suppressor): implicated, TAS (hu2117) PMID:19304954; TAS (hu2081) PMID:19304954 | implicated via orthology, IEA based on VHL (Hsa), Vhl (Mmu)
- vhll (von Hippel-Lindau tumor suppressor like): implicated via orthology, IEA based on VHL (Hsa), Vhl (Mmu)
